GOBP_REGULATION_OF_CHONDROCYTE_DEVELOPMENT
Mus musculus, MSigDB 2026.2.Mm, GO biological process

regulation of chondrocyte development

Exact source: GO:0061181

Members (5):
Axin2, Pthlh, Rflna, Rflnb, Smad7
